GO term: bounding membrane of organelle
Species: Caenorhabditis elegans
Database: Gene Ontology annotations
Description: The lipid bilayer that forms the outer-most layer of an organelle.
Identifier: GO:0098588
Parent terms: is a organelle membrane
Child terms with annotated genes: Golgi membrane (180); vacuolar membrane (120); endosome membrane (114); transport vesicle membrane (47); Golgi-associated vesicle membrane (19); coated vesicle membrane (42); endocytic vesicle membrane (17); secretory granule membrane (4); rough endoplasmic reticulum membrane (11); microbody membrane (29); organelle outer membrane (53); sarcoplasmic reticulum membrane (6); cis-Golgi network membrane (1); endoplasmic reticulum-Golgi intermediate compartment membrane (7); ciliary membrane (129); omegasome membrane (1)
Aspect: cellular component
Further genes annotated only to more specific terms: 648
Evidence codes: IEA electronic annotation

Genes annotated directly: located in, IEA (8):
sym-4, memb-1, vti-1, memb-2, tomm-40, copg-1, aps-2, rap-2
